helper T cell extravasation
Homo sapiens, Gene Ontology annotations

The migration of a helper T cell from the blood vessels into the surrounding tissue. A helper T-cell is an effector T cell that provides help in the form of secreted cytokines to other immune cells.

Identifier: GO:0035684
Synonyms: helper T-cell extravasation; T-helper cell extravasation
Parent terms: is a T cell extravasation
Aspect: biological process
Evidence codes: ISS sequence or structural similarity

Genes annotated directly (1):
- CCL2 (C-C motif chemokine ligand 2): involved in, ISS
